GAK (cyclin G associated kinase)
Homo sapiens, KEA3, The Kinase Library library

Content: substrates predicted from peptide-array kinase motifs

Predicted substrates (763):
TUBA1B, RBM15, LRRFIP1, ITFG2, SLC25A6, AATF, SND1, EPHB4, SENP3, KANK2, ZSCAN31, CKAP5, KIAA1671, RGPD6, TRIB1, DDX3X, HSPA14, CASP3, KIF16B, ZNF552, GAPDH, ZNF322, ZNF660, ZC3H13, ATP5F1A,
MKI67, PIANP, KLF4, FA2H, PPAN, KMT2A, MAST2, ORC2, API5, HNRNPH1, TGOLN2, AP1M2, NUP133, DRD1, ZNF282, TBC1D5, APTX, NAV2, CEP170B, SIRAL1, FUBP1, ADSL, ZNF250, RAI1, SERPINB6,
SYNPO2, CYP2E1, MYH2, MAPRE3, XRCC6, PABPC5, MYBPC1, MYL1, ZNF787, MDC1, ZNF23, RUFY1, CORO1A, SQSTM1, IKZF3, E4F1, CCDC88A, KCNAB2, PRR11, SMURF2, PPFIA1, CAPZB, H3C10, CLTC, PRPF38B,
MYO18A, ZNF543, LARS1, SORT1, WDR75, PRRC2A, SLC4A2, RASAL2, REPIN1, CDKN1A, MVB12B, GCN1, PA2G4, TUBA3E, SLC12A6, TRPC1, CXXC5, NASP, SRCAP, RGPD3, PRRC2B, MAP3K7, NUSAP1, PLXNA4, GRWD1,
RPS11, EEF1A1, P2RX3, ZNF264, TOR4A, NHERF2, ENO1, SAFB, NOL9, ZSCAN12, KLF16, CSNK1A1, BAZ2B, SOX4, SMN1, TUBA8, CRAMP1, DLD, VAMP3, BAG6, TNN, ZNF7, NES, GIPC1, ZMYM3,
CLDN3, GIGYF2, SLC25A46, ZNF24, MECP2, PDS5A, PPIA, PTPN18, ZNF121, PICALM, KIF14, LTV1, ZYX, KCNC4, ZNF19, ERCC6L, ZNF600, BTF3, MYL6, MAPT, BRAF, CARD9, OCLN, TP53BP1, ILF3,
DDX54, ARHGEF11, SGPP1, HIPK2, METAP2, HSD17B11, BAHCC1, REPS1, VPS13D, SYNE1, BCAS1, MAP3K21, ZFP62, PPP1R12C, NR1I2, H3C7, KDM1B, BECN1, AJUBA, H3C3, NIBAN1, MISP, NCOR2, AMER1, USP24,
RAF1, PUM1, EZH1, SHCBP1, NRSN2, TUBA1A, ZNF805, PGD, NCBP2, LPAR3, ARVCF, HRH1, SUGP1, STARD3NL, GPRIN1, NUCLEOLIN, H3C12, VDAC1, AURKB, DSG3, DGAT1, ATP2A2, GPATCH8, ZBTB11, PHLDB2,
VHL, ZNF883, RIGI, ZNF611, HMGA2, H3C6, DYNC1LI2, ANKRD26, RPS28, NISCH, CAMSAP1, ZMYND8, PGM1, MUSTN1, FLNA, ZSWIM8, RPL36A, CLASP2, NEDD4L, CAMSAP2, MTA1, SYNM, ZNF586, TENT4B, PPP1R21,
ARHGEF1, DPP9, CHUK, CEACAM1, TLK1, ZW10, MELK, KNTC1, MYH1, ARFGEF3, ZBTB48, RPS6, ZNF106, KIF13A, EPS15L1, ZKSCAN8, THRAP3, CLIP2, HNRNPA2B1, RGPD5, RELA, GAS7, QSER1, RPS3A, CNOT12,
OSBP, ZBTB43, EIF4G1, BCAR3, DDX5, NOTCH1, SMN2, ATP2A1, MYH6, AKAP12, SPN, SIX4, STXBP5, ZNF771, ANLN, MSX2, TRMT2A, SLC12A1, GTF2F1, PDLIM5, RGPD1, HNRNPCL3, H3C4, TUBA3D, BUB1B,
MYH8, MIS18BP1, RAB6A, NUP85, CKMT2, PHF6, TUBB, MRTFA, CDCA5, NAP1L1, PPAN-P2RY11, RPS4X, CSNK1D, YEATS2, PGAM4, RPS25, TNS3, WBP1, CCDC88B, UBE2O, EIF4G2, H3C11, RBM12, RGS12, NUCKS1,
PRDM13, NUP153, MYL9, NEK1, LYSMD4, KMT2E, CD33, MYLK, CEP43, RALGAPA1, SEC16A, SCN2B, RIN1, SNUPN, RGPD8, MAP3K3, FSD1L, ARID4A, CCT8, FKBP15, HSPB1, ZNF689, ZBTB10, NSUN2, HNRNPH2,
BCAR1, IWS1, VDAC2, PABPC3, BCL9L, STK11IP, ZNF184, ZNF268, DOCK5, TUBA3C, ENO2, TUBB4A, PSMB6, TACSTD2, IVNS1ABP, RGPD2, TAS2R10, RBM10, BIN2, CCDC61, FBP1, CLINT1, ZNF574, UBR4, CHD7,
OXR1, PPP2R5D, CYFIP1, MRE11, EIF3G, RPL36AL, PLEKHM2, DAPK3, WDR62, NUMA1, VANGL1, ZEB2, PPP1R12A, DAXX, PHLDB1, TSC22D4, PLXNA2, TOP2A, MAP3K2, ATF7, H3C1, AURKC, LIG3, APC, YBX3,
MTCL1, ANXA1, PRKACA, RPL24, TBC1D10B, PABPC1, PRKDC, ACSS2, CTR9, NAV3, TLN1, CEP170, HSP90AB1, PPP1R12B, RHOA, LARP1, DISC1, TARS1, DRD3, SGO2, AR, LRP10, LMNA, IKZF1, ZFP3,
SLMAP, MARCHF6, ZNF286A, BRF2, PLK1, ZNF658, PKN1, RGPD4, SAMD11, ADRB2, DENND4C, ZKSCAN1, ZNF239, LDB3, ZNF234, NECAP2, EIF2AK3, GNB4, PKP1, RTCA, SPEN, CASC3, ZC3H4, NDE1, BAZ2A,
AFAP1, TNS1, TMEM51, PLD2, ZNF148, ARHGEF17, HNRNPCL4, EIF4B, ZNF614, ORAI1, ZFP64, KNL1, ZNF316, STK10, SLC23A2, ZNF587, KLF13, ALYREF, RFX5, YWHAE, PLD1, HSP90B1, SUN2, GTPBP6, RPS6KA4,
EEF1A2, RRP1B, TNK1, NACA, ARRB1, STK33, RNF113A, HID1, WDR43, NCAPD2, EHMT1, AFF4, AXIN1, ZBTB21, ZNF417, TNNT2, ZNF324, LMNB2, PCIF1, CKB, MAP7D3, EIF3H, SMG7, HDAC7, ZKSCAN3,
ZNF584, MAPK1, DOCK7, FIZ1, CHAF1A, ATRX, IRX5, CSNK1G3, GRB7, HNRNPCL2, PHACTR4, CFL1, TMC6, SCAF1, SP1, DLC1, ZKSCAN7, MYO3A, KAT7, H1-5, CENPF, EIF3CL, DDX10, DROSHA, ZBTB7A,
NHSL1, CRIP2, SF3B2, CLASP1, NPHS1, ITPRID2, SIPA1L1, PTPRK, MAPK3, ZNF37A, SNTA1, AHNAK, SETD3, ZNF267, TUBA1C, PPP4R4, PTK2, AP2M1, SLK, TASOR, TP63, MAP1A, CTCF, ZNF143, KTN1,
KHSRP, CCNY, PPP2R5C, CDC42BPB, RRAS, ZC3H18, HNRNPA0, MBP, AHNAK2, AMOTL2, CFTR, ANKRD12, UNG, GTF3A, PLK3, SSB, ZNF226, DYRK1A, ZNF397, LRRK2, ZC3H10, TPI1, IFITM3, WDR90, KCNJ3,
PFN1, ZNF182, LYST, NCOR1, ZNF852, LOXHD1, ZNF358, TOR1AIP1, HSP90AA1, TAGLN2, CYTH2, PCBP1, PRMT5, CAPG, ZBTB24, TPR, GBF1, ISL1, SEMA6B, ZCCHC7, NOVA2, EXOSC4, MYEF2, PKM, EEIG1,
TUBB2B, DCTN2, STIMATE-MUSTN1, XRCC5, ABI3, NUP107, SMG6, DUT, PELP1, ZNF460, CLDN18, SAP30L, PNPO, SIPA1L3, RPL36A-HNRNPH2, NAP1L4, IFITM1, ZNF384, ARHGAP6, ZNF48, CCNB2, FRMD4A, YY2, DENND4A, AP1M1,
ZWINT, ZNF629, HNRNPC, HNRNPM, RACGAP1, PGAM2, ZC3HAV1, MTA3, RICTOR, NFIC, SARNP, ASXL2, ZNF691, SIT1, ANKHD1, MACF1, SF1, BSDC1, SH3BP1, GNB2, PSMC4, FERMT3, MYBPC2, PTPN11, MYH7,
ZNF311, HEATR3, PARP10, MYH13, SASH3, SMIM13, STING1, PSMB7, HNRNPCL1, RFC1, CLGN, RBBP6, EEF1B2, LAT2, CLCC1, KLF2, ZNF569, H3C8, ZDHHC5, GRAP2, MTOR, MYH4, ZC3HC1, U2AF2, SART1,
CBLB, URI1, FGA, CRACD, RHPN2, POM121C, ARHGAP21, MAP1B, GRIN2A, SRPK2, NSF, RANBP2, KDM2B, PGAM1, ATXN1, MORF4L2, FNBP4, HOXB7, IFITM2, ENO3, CRTC3, ELOA, CRTC2, SPAG9, HSPA5,
HS1BP3, EXOC1, YY1, SIK3, CINP, PHGDH, GZF1, LTB4R, FCER1G, CTNND1, EHMT2, THOC1, MYH3, WDR11, ITGB1, TUBA4A, PCM1, CCDC86, PRKACB, DCP1B, RBM17, HASPIN, ZBTB20, SLC4A4, BRCA2,
BAIAP2, TVP23B, ZNHIT6, PAWR, DEPTOR, ANKRD35, ZFP1, LAS1L, ZNF362, YAP1, WAC, ZNF296, MEPCE, NAXD, PLEC, FLNC, PTPRM, SRRM2, SNAI1, MYL3, PTPN23, PKP4, SMAD4, MTF1, ADGRE5,
ITM2A, FRYL, GPATCH11, BCL11A, SPCS2, SPATA31H1, SMARCAL1, ZSCAN30, HELLS, TPP2, LARP7, ATXN2L, WASHC4, RFTN1, EIF3C, TCOF1, ZNF668, TUBB4B, ICE1, PXN, TOPBP1, CKM, PTPRU, H3C2, SP100,
NOL6, AFF2, ZNF3, GPR68, TTN, PHKA2, FRY, TANC1, EZH2, VPS54, MYCBP2, TAGLN3, ATG9A
